# coronary vasculature development

Organism: Homo sapiens
Source: Harmonizome dataset GO Biological Process Annotations 2023
Set type: biological process
Association: gene-biological process associations from curated gene annotations
Measurement: association by literature curation

The process whose specific outcome is the progression of the blood vessels of the heart over time, from its formation to the mature structure. (Gene Ontology, GO_0060976)

Genes (8):
APELA, APLN, APLNR, BMP4, GATA6, GPC3, MESP1, MYOCD

Link: http://amigo.geneontology.org/amigo/term/GO_0060976
